# PMC2440410__F3

Organism: Homo sapiens
Source: Harmonizome dataset PFOCR Pathway Figure Associations 2024
Set type: pathway
Association: protein-pathway associations extracted from figures in published literature
Measurement: association by literature curation

Regulation of post-cushion valve maturation to thin fibrous leaflets also includes EGF receptor signalling in addition to differential signalling of the pathways in c (Pathway Figure Optical Character Recognition, )

Genes (14):
BMP2, BMP4, EGF, EGFR, ERBB2, ERBB3, ERBB4, HBEGF, SMAD1, SMAD2, SMAD3, SMAD4, SMAD5, SMAD6

Study: PMC2440410
Link: https://pfocr.wikipathways.org/figures/PMC2440410__F3.html
